Organism: Mus musculus
Source: Enrichr library MGI Mammalian Phenotype 2017
Set type: genes associated with a phenotype

Genes (14):
- Lgr4 (leucine-rich repeat-containing G protein-coupled receptor 4)
- Rad50 (RAD50 double strand break repair protein)
- Ash1l (ASH1 like histone lysine methyltransferase)
- Atn1 (atrophin 1)
- Ube2j1 (ubiquitin-conjugating enzyme E2J 1)
- Fos (Fos proto-oncogene, AP-1 transcription factor subunit)
- Dkkl1 (dickkopf-like 1)
- Fasl (Fas ligand)
- Alk (anaplastic lymphoma kinase)
- S100a11 (S100 calcium binding protein A11)
- Sox8 (SRY (sex determining region Y)-box 8)
- Cdkn2a (cyclin dependent kinase inhibitor 2A)
- Ido1 (indoleamine 2,3-dioxygenase 1)
- Csf1 (colony stimulating factor 1 (macrophage))

Gene list: MP:0002673 abnormal sperm number
